Lynch syndrome 5
Homo sapiens, GenCC gene-disease validity submissions

Identifier: MONDO:0013710

Genes (1):
- MSH6 (mutS homolog 6): strong (autosomal dominant, Genomics England PanelApp); strong (autosomal dominant, Labcorp Genetics (formerly Invitae)) PMID:9390556 PMID:10507723; definitive (autosomal dominant, Laboratory for Molecular Medicine)
